# ginkgolide A

Organism: Homo sapiens
Source: Probes & Drugs

Targets (5):
- GLRA2 (glycine receptor alpha 2): inhibitor; cellular pActivity 5.69
- KMT2A (lysine methyltransferase 2A): biochemical pActivity 4.05
- GLRA1 (glycine receptor alpha 1): inhibitor; cellular pActivity 5.72
- GLRA3 (glycine receptor alpha 3): inhibitor
- GLRB (glycine receptor beta): inhibitor
